GO term: cellular response to forskolin
Species: Bos taurus
Database: Gene Ontology annotations
Description: Any process that results in a change in state or activity of a cell (in terms of movement, secretion, enzyme production, gene expression, etc.) as a result of a forskolin stimulus.
Identifier: GO:1904322
Parent terms: is a cellular response to lipid; is a cellular response to alcohol; is a cellular response to ketone; is a response to forskolin
Aspect: biological process
Evidence codes: IEA electronic annotation; IMP mutant phenotype; ISS sequence or structural similarity

Genes annotated directly (6):
- ADCY1 (adenylate cyclase 1): involved in, IMP PMID:2022671
- ADCY5 (adenylate cyclase 5): involved in, IEA
- CFTR (CF transmembrane conductance regulator): involved in, ISS
- GNAI1 (G protein subunit alpha i1): involved in, ISS
- MIR342 (microRNA mir-342): involved in, IEA
- SLC5A5 (solute carrier family 5 member 5): involved in, IEA

Complexes and other annotated entities (1):
- Bta-Mir-342_pre stem-loop: involved in, IEA
